# Parkinson's Disease_Substantia Nigra_GSE7621

Organism: Homo sapiens
Source: Harmonizome dataset GEO Signatures of Differentially Expressed Genes for Diseases
Set type: disease perturbation
Association: gene-disease associations by differential expression of gene following disease perturbation
Measurement: gene expression by microarray

Increased expression (300):
NDUFS8 WIPI2 RAD23A SLC35E1 OCIAD1 MTDH TMEM214 TXNDC17 GNAQ TIMM9 SECISBP2 KRTCAP2 PRKCI ERCC1 DHX8 RPAIN NOSIP MAF1 NCAPD2 GPS2 GRB2 CTCF ARMC8 MRPL45 RHEB
ZCCHC2 ZDHHC16 TPPP CPSF3 CSNK1A1 FAABTP USP48 TRIM27 LRRC23 CELSR2 PAF1 MRFAP1 ACTR2 SSR1 HTATIP2 UBL3 DNAJA3 TMEM248 TOR1B OS9 HIGD2A SMARCA2 OXSR1 ZRANB2 POLR3E
CCDC12 BNIP3L GNE UBXN1 COQ2 BIN3 ARHGEF18 PIH1D1 SLC2A3 SF3A3 NAA25 VKORC1 C11orf71 PARP3 FCHSD2 KPNB1 ARMC1 SFSWAP NEK11 PABIR1 DCP1B MOB2 MMS19 MSH6 GLG1
MYO1E GGPS1 POLR3GL CTBP1 POLA1 COX5B CFL1 RAB11FIP2 DHX30 GAS6 FITM2 CTSD COX17 LEPROTL1 MMUT TMEM132A FHDC1 TM9SF4 TMEM192 SCNM1 ATXN1 MPHOSPH10 DDX24 TFDP2 PAICS
CDK17 CCDC69 AARS1 RLF CCT4 CCM2 PEBP1 RAB11FIP4 NCOR1 UBC SHFL HPS1 RBM48 PIP4P1 PARP8 TXNDC12 SNAP47 PCBP2 NRSN2 GAPDH RAB40B MGC27345 SELENOP SLC39A11 RILPL1
FAM3A LGI3 KDELR2 CLN3 TMPO MED11 RPE TMEM47 WDR13 TMEM41A SPIN1 PDIA5 VCP LOC100287896 PIK3CD SPG21 PCYOX1 GPR108 TRAF6 CDK12 SEC22C ATIC FBXO45 EIF2B2 RSRC2
ITCH RASSF8 ING1 GAPVD1 CDK6 NMT1 FAM171A1 ISG20L2 SYS1 CCP110 ZNF766 CFDP1 DCXR TSLIG3A EIF4G1 OCEL1 SREBF2 EIF1AD ANKRD55 RHOT1 PIK3CA C11orf68 SET PRDX3 MRI1
IPO7 THRB SPTLC2 IGF2R LACTB2 EMG1 BRSK1 CCNQ AGRN EPM2AIP1 NDUFS2 NNT PDHA1 PRRC2C ERO1A SLC7A5 TAF9B PDE6D ADCY5 ECPAS TRAPPC8 NLN GLB1 MTLN ZNF879
MRM3 NUP50 TMTC3 BANF1 ANKRD36BP2 SLC44A1 NCOA5 PPP1R16A SLC9A1 ASH1L RETREG2 ENO3 RTL10 RSL1D1 MRPL48 EGLN3 ZNF195 GNAO1 VPS72 SNX9 PBX2 PIAS1 FXR1 HACL2 NENF
PCGF5 ASIC3 RSAD1 CAMTA2 EPRS1 PREP EIF2AK1 LIX1L MPC1 CDC14B RORB MRPL35 ARHGAP32 SFXN4 BTBD1 PABPN1 B4GALNT2 TMEM74B PEPD ZSWIM7 GOLGA1 BAP1 ABHD6 SKIC2 PPP1CC
HTRA1 FDFT1 GYS1 PNPLA6 SMG8 MON1A RPUSD1 DENND11 GART EFTUD2 TNRC6B TRIR ATP1B1 C1orf174 MTIF2 CLMN ZMAT3 RP9P PHC1 ZNF254 WIPF2 LMF2 SRPRA VMA12 GPANK1
LSM14A RACGAP1 DCPS TMEM132D SHMT2 PDLIM5 KDELR1 TRIM15 SAFB GRID1 TAOK1 SEL1L TNPO1 STXBP6 NARF MARS1 SRSF7 SLC46A1 SEZ6L2 INPP5E CUTC LOC286149 MARCHF6 TRIM24 MOB1A

Decreased expression (300):
RRM1, LYPLAL1, SGCD, PAN3, PTPMT1, THAP12, PI4KB, BIRC6, RPL35, SLC25A28, RNF10, UFM1, MFSD8, MTF2, PIBF1, TSC1, COLEC12, LOC100506606, PTCD3, MTA3, RNLS, NIPAL3, ERAL1, ADISSP, FBXO38,
SIPA1L1, TMEM115, IFIT5, PSME3IP1, RPL15, MAPKAP1, KIF22, ATF6, ASB7, WASF3, UQCR11, MBLAC2, CYB5A, ATOSA, AP3M1, WASHC3, FARS2, SKIC8, ITGAE, EIF3A, TMEM200C, WDR75, ZMYM4, RPS5, CELF1,
SAP30BP, BAHD1, HNRNPA0, EBNA1BP2, TRIM68, SDF4, CCDC50, MNS1, SPSB3, COL6A1, RPL27, OSGIN2, HLTF, TTC4, ABCD3, FBXL12, GALNT7, EXOSC7, WBP4, MPPE1, MYOM3, VPS37A, LRBA, UBE2Q2, NFYB,
TSG101, ACSM5, METTL3, FAIM, SMAD4, CSTF2, NFX1, PSEN2, SELENOH, EHD1, ATP10D, SRR, RELCH, RIC8A, ANAPC10, SNRPD1, BCS1L, TMCO1, PTPRA, ANAPC1, ARID4A, RPL11, TMEM184C, LIN7C, TRIQK,
EEF1AKMT2, CBR3, HAUS6, SFPQ, REXO1, FAM228B, SH3BP5, ZNF510, RPSAP20, KIAA1191, CSNK1D, USP9X, ANGEL2, STX17, RPS25, POMP, MRPL13, HGS, EXOSC4, MTHFSD, BLZF1, ZBTB8A, RPL26, SNF8, NUDT6,
GPATCH4, ITM2B, FBXO25, ST7L, ABHD18, INO80, SENP6, ISLR, TCTA, RPL24, DCAF15, MED22, RGS5, TFAP2D, CCDC112, NDUFC2, ZFYVE26, ERH, PHF20L1, TGFA, EIF3H, EPS8, H2AJ, GMFB, FBXO22,
SCRN1, RAD17, TOX4, PINK1, BDH1, ARFGAP2, TBC1D22A, RPS10, NOXA1, PPP1R35, PPIL3, CHID1, RPS18, FBXO11, ATXN2, MAP3K20, GNPTG, WDR88, VPS25, UROD, NOTCH3, PHB2, CDIPT, PSMB7, PPP5D1P,
STRN, HAUS1, CNPY2, TPCN2, SSBP3, TNFRSF19, PDCD4, ZNF304, RPL6, NKAPD1, RPS23, SYNRG, SRP9, EDEM2, TMEM54, NAA10, LOC100506870, STMP1, UBE2E1, TANK, H2AZ2, SSC5D, PKIG, EIF1AX, LARP4B,
RBM8A, FXN, PRR5, MRFAP1L1, VRK1, OTUD1, TFCP2, LMBR1L, RTF1, SEPHS1, SYTL2, URB2, ILKAP, APOE, RABGAP1, ACADM, RPS24, SAP30L, MAP2K6, MAP3K4, ELK1, ANKRD6, ZNF271P, GTF3C2, KLK12,
RPS15, TRIM39, FSAF1, RPS17, IREB2, PABIR2, SDE2, ZNF256, MAN2B2, CBX1, NSMCE4A, TEX2, NPLOC4, ATP5IF1, C17orf58, DAAM1, SEPTIN7, DNAAF9, MACROH2A1, C8orf33, USP24, PEMT, POLR1C, TMEM50A, VCF1,
DPH5, EEA1, MTRES1, THUMPD2, ABLIM3, ARRDC4, ZC4H2, TRRAP, TRPV1, CPNE2, NAA35, HNRNPA1L2, KIF3B, COMMD2, TCEAL8, CREM, DNALI1, NBPF8, ROMO1, AGFG1, MYRF-AS1, MSTO1, PARP4, FAU, NR2F6,
CRCP, SNX30, HSPA14, FAM133A, HOOK3, MAML2, RWDD3, GET1, DDI2, KATNA1, REX1BD, THOP1, PGBD1, HBEGF, GPATCH2L, TMEM14B, TMEM106B, RMI1, DEFB125, HSD17B10, KRIT1, ZKSCAN5, PLRG1, PSMC3IP, RPL22

Study: GSE7621
Link: http://www.ncbi.nlm.nih.gov/geo/query/acc.cgi?acc=GSE7621
